Granulocytes, Lung
Mus musculus, singleCellBase

Subtypes: C13 granulocytes; C14 granulocytes
Papers: Two waves of pro-inflammatory factors are released during the influenza A virus (IAV)- driven pulmonary immunopathogenesis
Tissue: Lung

Markers, PMID 32101596 (5):
- Ccl3 (C-C motif chemokine ligand 3)
- Ccl4 (C-C motif chemokine ligand 4)
- Cxcl10 (C-X-C motif chemokine ligand 10)
- Il1a (interleukin 1 alpha)
- Il1b (interleukin 1 beta)

Markers, PMID 32101596 (6):
- Csf3r (colony stimulating factor 3 receptor)
- Il1b (interleukin 1 beta)
- Itgam (integrin alpha M)
- Ly6g (lymphocyte antigen 6 family member G)
- S100a8 (S100 calcium binding protein A8 (calgranulin A))
- S100a9 (S100 calcium binding protein A9 (calgranulin B))
